Staphylococcus 30S ribosomal subunit (Stap-coc pbp2)
Therapeutic Target Database, successful target

Gene: Stap-coc pbp2
Synonyms: Penicillin-binding protein 2; Penicillin-binding protein; Penicillin binding protein PBP 2
Function: Subunite of bacterial 70s ribosomes. Invovled in protein biosynthesis.

Drugs by highest clinical status
Approved: Clomocycline (binder); Spectinomycin (binder); Paromomycin (binder); Lymecycline (binder); Rolitetracycline (binder); Meclocycline (binder); Netilmicin (binder); Minocycline (binder); Tetracycline (binder); Tigecycline (binder); Methacycline (binder); Oxytetracycline (binder); Streptomycin (binder); Demeclocycline (binder); Amikacin (binder); Kanamycin (binder); Framycetin (binder)
